Cholelithiasis
Homo sapiens, Enrichr library PheWeb 2019

Set type: genes mapped to variants associated with a trait
Resource: http://pheweb.sph.umich.edu/

Genes (20):
DNAH5, FRMD4A, CXCL13, RSPO4, SLC66A1LP, RYR3, ERBB4, HLA-A, GCSH, CCDC8, UBE2QL1, TMEFF2, PDGFC, PTPN2, CDX4, CACNA2D3, RPL10L, PNMA8A, B3GLCT, SMIM21
